mtnr1b
Homo sapiens, Harmonizome dataset GeneRIF Biological Term Annotations

melatonin receptor 1B. This gene encodes one of two high affinity forms of a receptor for melatonin, the primary hormone secreted by the pineal gland. This gene product is an integral membrane protein that is a G-protein coupled, 7-transmembrane receptor. It is found primarily in the retina and brain although this detection requires RT-PCR. It is thought to participate in light-dependent functions in the retina and may be involved in the neurobiological effects of melatonin. [provided by RefSeq, Jul 2008] (NCBI Entrez Gene Database, 4544)

Set type: biological term
Association: gene-biological term associations from literature-supported statements describing functions of genes
Measurement: association by literature curation

Genes (18):
BMP4 GLIS3 MTNR1B IGF2BP2 LEP MTNR1A SRR CRY2 HBA1 GCK CDKN2B GCKR IL6 TPH2 CDKN2A CDKAL1 G6PC2 MMP3
